# MP_DISORGANIZED_RETINA_OUTER_PLEXIFORM_LAYER

Organism: Mus musculus
Source: MSigDB 2026.2.Mm, Mammalian Phenotype Ontology

a derangement of the normal pattern of the retinal layer that is the site of synapses between the rods and cones (axons) and the horizontal and bipolar cells (dendrites)

Members (6):
Lrp5, Large1, Rorb, Gja10, Cacna1f, Rs1

Exact source: MP:0008520
